# water transmembrane transporter activity

Organism: Homo sapiens
Source: Harmonizome dataset GO Molecular Function Annotations
Set type: molecular function
Association: gene-molecular function associations from curated gene annotations
Measurement: association by literature curation

Enables the directed movement of water (H2O) from one side of a membrane to the other. (Gene Ontology, GO_0005372)

Genes (13):
- AQP3 (aquaporin 3 (Gill blood group))
- SLC14A1 (solute carrier family 14 member 1 (Kidd blood group))
- AQP1 (aquaporin 1 (Colton blood group))
- PDPN (podoplanin)
- AQP5 (aquaporin 5)
- AQP9 (aquaporin 9)
- AQP7 (aquaporin 7)
- AQP8 (aquaporin 8)
- AQP6 (aquaporin 6)
- AQP10 (aquaporin 10)
- AQP2 (aquaporin 2)
- MIP (major intrinsic protein of lens fiber)
- AQP4 (aquaporin 4)

Link: http://amigo.geneontology.org/amigo/term/GO:0005372
